snRNA processing
Candida tropicalis MYA-3404, Gene Ontology annotations

Any process involved in the conversion of a primary small nuclear RNA (snRNA) transcript into a mature snRNA molecule. The primary function of snRNAs is processing pre-messenger RNA in the nucleus. They have also been shown to aid in the regulation of transcription factors (7SK RNA) or RNA polymerase II (B2 RNA), and maintaining the telomeres.

Identifier: GO:0016180
Synonyms: snRNA maturation; snRNA production
Parent terms: is a RNA processing; is a snRNA metabolic process
Child terms with annotated genes: snRNA modification (2)
Aspect: biological process
Evidence codes: IEA electronic annotation

Genes annotated directly (1):
- SEN1 (putative DNA/RNA helicase): acts upstream of or within, IEA

Further genes annotated to more specific terms (2):
- CTRG_00375 (RNA-binding snoRNP assembly protein)
- GAR1 (H/ACA snoRNP pseudouridylase subunit)
